Organism: Homo sapiens
Source: Enrichr library Elsevier Pathway Collection
Set type: genes taking part in a curated pathway
Resource: http://www.transgene.ru/disease-pathways/

Genes (46):
AKT1, CARD6, CARD9, CASP1, CHUK, ERBIN, IFNA1, IFNB1, IKBKB, IKBKE, IKBKG, IL10, IL12A, IL12B, IL18, IL1B, IL23A, IL6, IRAK1, IRAK4, IRF3, IRF5, IRF7, MAP2K3, MAP2K4,
MAP3K7, MAPK1, MAPK8, MYD88, NFKBIA, NLRP3, NOD1, NOD2, PDPK1, PTPN6, PYCARD, RAC1, RIPK2, TBK1, TICAM1, TICAM2, TIRAP, TLR2, TLR4, TNF, TRAF6

Set: Dendritic Cell Function in Ulcerative Colitis
